Transcription factor: NFIC (nuclear factor I C)
Species: Homo sapiens
Database: ChEA3 tissue library, ovary
Content: genes co-expressed with the factor in samples of this tissue

Co-expressed genes (300):
LZTR1 SRCAP RAI1 ANAPC2 SPHK2 RNPEPL1 MED16 VPS51 MXD4 ZNF142 NCOR2 MEF2D SYNGAP1 BCL9L TMEM94 SBF1 TBC1D22A UVSSA ABCA2 PCNX3 UBAP2L RXRA DAB2IP PRR12 GAA
LRP5 ZDHHC8 LRP1 ATP13A1 WDR13 CSK PLXNB2 MAN2C1 EHD2 FURIN SETD1B CAMTA2 ING5 STAB1 AHDC1 TCAF1P1 MEGF6 FZR1 PARP10 SELENOO EP400 LONP1 MTSS2 KMT2D FOXO4
SYS1-DBNDD2 SREBF1 BTBD2 MLLT1 RAPGEF1 PRMT2IP NPEPL1 SCAP TNS2 TLE5 SETD1A RNF44 MICAL3 HDAC5 PACS1 PLXND1 AC016739.2 MAU2 VEGFB FHIP1B KDM4B HDAC4 SLC38A10 SIN3B SHANK3
TNFRSF1A ZNF710 MINK1 DENND6B AC027682.1 TMEM127 SKI ZC3H3 SCAND3 ADGRA2 TYMP LAMB2 TMEM8B RARA PTOV1 FAM53B FCGR2A PGAP6 ELOA3BP GIGYF1 CLEC16A ZBTB45 RABEP2 ARHGEF10L REXO1
NEURL4 PHRF1 WFS1 HDAC10 MED24 HECTD3 SLC35C1 MAMDC4 GOLGA2P3Y SH2B1 PLOD3 PER1 OGG1 ZC3H4 CTBP1 ENGASE FAM20C SIK2 ULK1 H6PD MAPK9 DVL1 TNK2 TESK1 LEMD2
TRABD ZNF707 CASKIN2 SCAMP4 MIGA2 ACAP3 TOM1L2 TAB1 PTPN23 HCFC1 CRAT BRD1 RP11-687F6.4 PARP3 FOXK1 NPRL3 GMPPB TYRO3P C1QTNF1 ZZEF1 CAMKK2 ENG SAFB2 ZFTRAF1 PAXIP1
RHOG NOP56 LRP3 MUM1 KLB ACTR1B GAK CROCC OBSCN ACTG2 HMGB3P27 TMEM259 C19orf48P VAC14 CTIF SLC23A2 PKD1P1 ANKS1A GRK2 DMPK SUN2 CSKMT CRTC1 SETP9 CTC1
DGCR2 PPP1R9B MAN2B2 ALG1L6P FBXL14 CTD-2192J16.24 SMARCC2 NAA60 RP11-434D12.1 D2HGDH SLC16A13 MCOLN1 RAB11B RABL6 MIB2 SRRM2 RBM14-RBM4 HERC2 DNAJC17 DENND4B SGSH RP11-334E6.2 FAAP100 FAM90A22 RAB11FIP3
RP11-894J14.5 CTD-2013N17.1 KANSL1 SPON2 GPAA1 PLEKHM2 AP3D1 CRTC3 PNPLA6 RP11-795H16.2 LETM1 DPP9 POR HES7 MYO9B PTMAP6 CSNK1D MTND1P29 LMF2 TBCD MARK4 RP11-420H19.2 ACMSD SEPTIN6 CDC5L
DNAJC5 RP11-457K10.2 CARD9 SYT14P1 CCDC97 IKBKG LRRC14 MAP1S CTD-2593A12.4 QRICH2 B4GALT7 ARID1A RPL22P11 CNNM3 TMCO6 FASN ZER1 GMIP TMEM129 DOK6 TMEM214 ZBTB16 IGFBP4 ZNF609 RP11-2H8.4
MTCL2 RP3-437C15.1 CCDC85C SARM1 BCL3 TBC1D9B CLPTM1 RASSF1 ATP13A2 RP11-351I21.7 GPT PHF8 ASPNAT HTT CYBC1 SP1 RPS6P2 SORBS3 MLXIP ST13P20 SYVN1 TRAPPC9 AMBRA1 METTL13 STX4
SNED1 NLRC5 TRBV5-2 AOC3 ALDH4A1 GTPBP1 TRBVA SDCBPP1 OR5AP2 RPL19P18 KCNJ11 KLHL38 WASH3P LIMS2 NMNAT1P5 TNFRSF14 RNF5P1 AC006116.22 PLXNB1 OGDH VASH1 FKBP8 MTRNR2L3 AKT1 EHMT1
